Organism: Homo sapiens
Source: ChEA3 tissue library, hematopoietic
Content: genes co-expressed with the factor in samples of this tissue

Co-expressed genes (300):
UNC13C, SLC14A2, ZNF382, ACACB, RPL17P19, AC016991.1, NENFP3, FAM9C, L3MBTL1, RP11-270M14.1, CHRNA1, DUX4L28, A1BG, NOVA2, RP11-404K5.1, GLIPR1L2, ACOT11, AC005740.3, SOX13, LIPG, ZNF90P3, AC025263.3, PPP1R3E, CDKL5, PRPF38AP1,
ECM1P2, KRTAP13-5P, HK2P1, RP11-366M4.12, CTD-2526A2.5, DIO2, MTND3P6, RP11-654F3.1, RP11-167N24.3, RP11-24P24.1, DAPK2, CLRN2, MGAT4C, OR6B2, LRRC37A9P, GPRC6A, RP11-80F22.8, EI24P3, TEX9, DEFB112, USHBP1, RP11-1277H1.3, OR5M14P, GNRHR2, RP11-529A4.7,
RHBG, WTIP, CLN5, KCNE1, RP11-560G2.2, RP11-690C23.4, BFSP2, VN1R96P, LRRC56, FGFBP3, TACC2, CFHR3, POTEA, KIF3A, RCE1, ZC3H12D, LRRC37A, MSR1, C4orf36, SPATA6L, CUL1P1, BNIP3P23, RP11-536C10.10, SSTR2, CYB5AP4,
SAP18P1, FAM221A, VN1R35P, MCF2L2, RP4-789D17.4, RFTN2, PCDHGA6, EI24P4, RP11-386I14.3, HAMP, OPHN1, SLC46A1, DIPK2B, PDCD6IPP2, SLC12A8, NMNAT1, KLF2P2, CSPG4P12, CAV2, RP11-524L6.4, CFAP221, CNDP1, CLPSL2, SLITRK2, SLC51A,
SPRYD4, OR52H2P, CCDC125, ORC6, ZNF425, CA5A, GREB1, ZNF519, DET1, RP11-111M22.2, SLC24A2, ME2, TCF23, C2orf81, CCT6B, PDE6A, TSPAN10, RP6-22P16.1, CATSPERG, HNRNPA1P40, MOGAT3, OR7K1P, TLCD2, SLC19A3, PRICKLE3,
NANOG, CLEC4E, DACT3, FAM3A, DUX4L17, NAALADL2, EMP2, PACRGL, GALNT18, TMEM212, PKD1L2, CCNB1IP1P2, SMIM31, ADAMTS4, CCDC198, GAREM2, RP11-501M7.1, PIWIL2, MDS2, MOBP, DNAH7, OPA3, AC016712.1, RP11-286N22.8, C3orf70,
CAMK2B, VENTXP4, CHST6, KCNJ6, SRD5A1, UNC80, PROSER3, PDE4C, ZNF383, ZNF713, ADAM29, RP11-124D2.7, ATP6V0D2, PLPP2, APELA, TRIM73, ZNF793, SLC16A10, RIMS2, GPR83, TSLIG3C, ZBTB8B, SAMD12, RP11-44F14.1, Z95704.3,
ATCAY, SHISA9, ACER3, MYH11, GTF2IP7, WNT9B, ADGRF1, AC004953.1, ANKS1B, NPFFR1, GTF2IRD2P1, HCAR1, SLC35E3, BCAS4, SPATA17, HAP1, RPS12P23, KCNA1, DACH2, CFAP74, PLA2G4C, LINC03042, GTF2IRD2, CTC-235G5.2, DRAXIN,
GALNT16, CYP27C1, DENND2A, INGX, TRMT9B, SCN3B, TCTN2, ITIH5, RP1-296G17.3, HMGB3P18, KIR3DX1, FRG1HP, ESR2, LTO1, CPT1C, CHAF1B, CACNA1A, PCDHB1, MAPK13, PODNL1, ADAMTSL3, RNF125, DRD2, KCNH6, KSR2,
LIAS, SBSPON, RP11-170L3.7, CLLU1, MIPOL1, RP11-5G18.2, TNFRSF9, A2ML1, GTF2IRD1, RP11-425D10.1, SLC7A14, FFAR4, PLXDC1, TOGARAM2, TNFSF11, SYT12, ESRP1, TMEM130, RP1-131F15.2, ASTN2, ZNF716, FBXO48, FBLIM1, PDCD1LG2, TMEM134,
RP11-354K4.1, SLC28A2, OPRD1, MYORG, TSHZ2, KCNJ5, BEND2, TATDN1, SBK1, SLC29A4, IFT22, CHST9, MAN1C1, ANOS2P, SYTL2, ABCA9, MPPE1P1, FARP1, BRDT, TMEM14DP, USP32P1, SEC14L6, UQCRHL, DNAL1, SPIRE2,
MRI1, SPPL2A, CDH7, OR7D2, NEGR1, ZBTB8A, RP11-323I15.2, PCDHA4, ZNF554, SAG, SCD5, GEMIN6, NWD1, UBE2V1P8, IGHVII-30-43, SCRG1, MARVELD3, DMWD, ARHGAP28, CMB9-22P13.1, WFDC1, SLC24A1, ANKDD1B, CCDC30, AC005752.10

Transcription factor: ZNF470 (zinc finger protein 470)
